Disease: arrhythmogenic right ventricular dysplasia 8
Species: Xenopus laevis
Database: Alliance of Genome Resources disease annotations
Description: An arrhythmogenic right ventricular dysplasia that has material basis in heterozygous mutation in the gene encoding desmoplakin (DSP) on chromosome 6p24.
Identifier: DOID:0110076
Synonyms: arrhythmogenic right ventricular cardiomyopathy 8; arrhythmogenic right ventricular cardiomyopathy, type 8; ARVC8; ARVD8; familial arrhythmogenic right ventricular dysplasia 8
Parent terms: is a arrhythmogenic right ventricular cardiomyopathy; is a autosomal dominant disease
Evidence codes: IEA electronic annotation

Associated genes (2):
- dsp.L (desmoplakin L homeolog): implicated via orthology, IEA based on DSP (Hsa)
- dsp.S (desmoplakin S homeolog): implicated via orthology, IEA based on DSP (Hsa)
